Organism: Homo sapiens
Source: GTRD 20.06
Method: at least one ChIP-seq meta-cluster of the factor in the promoter, -1000 to +100 bp from the transcription start site

Bound genes (558):
ABCB1, ABCB9, ABHD17A, ABTB1, AC005197.1, AC005393.1, AC005479.2, AC006449.6, AC010327.5, AC011815.1, AC012456.2, AC022146.2, AC024610.2, AC025277.1, AC027449.1, AC034102.3, AC079313.2, AC087664.1, AC087749.2, AC103925.1, AC132872.2, AC135050.5, AC135457.1, AC138904.3, ACACA,
ACER3, ADA, ADAP1, ADAR, ADCK1, AF001548.2, AGMAT, AKAP9, AL022323.5, AL022334.2, AL078604.2, AL121890.2, AL138831.2, AL158151.3, AL354919.1, AL583722.3, AL589923.1, AL590705.1, ALDH7A1, ALDOA, ANAPC2, ANGEL1, ANGPTL6, ANO8, AOX1,
AP1S3, APC2, ARID1B, ARMC8, ARMH3, ARPC1A, ARPC5L, ARSI, ASS1P5, ATOSA, ATP9B, AURKB, B4GALNT1, B4GALT5, BBLNP1, BLOC1S1, BMP8B, BORCS6, BORCS8, BPIFB3, BRF1, BRPF1, BRWD1, BTF3, BTN2A1,
BTN2A2, C1orf87, C3, C6orf141, CACNA1A, CACYBP, CAGE1, CAMK1, CAPN9-AS1, CARD10, CARD11, CARD14, CARHSP1, CC2D1A, CCDC120, CCDC162P, CCDC33, CCDC40, CCDC57, CCN5, CCNI, CCNL2, CCNP, CD160, CDC42EP4,
CDCA7P1, CDK4, CDK5RAP2, CEACAM16-AS1, CEACAM21, CERCAM, CERS1, CFAP144, CFAP299, CFAP92, CIMAP1D, CLDN23, CLIP3, CLK3, COL1A1, COL4A6, COLGALT1, COPS3, COQ10A, CPLX2, CRADD, CRISPLD2, CROCCP3, CRTAC1, CRY1,
CSF3R, CST1, CTIF, CWC25, CXXC1, CYP1B1-AS1, DAGLB, DCP1A, DDHD2, DDX17, DEPP1, DHRS13, DHTKD1, DHX37, DMAP1, DNAI4, DNM1L, DOCK6, DPP9, DPYSL2, DRC2, DRC4, DRG2, DTX1, DUS2,
DYRK1A, EDDM13, EFCAB7, EFNA2, EIF4E1B, EML2, ENSG00000213187, ENSG00000219391, ENSG00000224366, ENSG00000224647, ENSG00000225413, ENSG00000225522, ENSG00000225760, ENSG00000226038, ENSG00000226435, ENSG00000228191, ENSG00000228285, ENSG00000229401, ENSG00000230258, ENSG00000231369, ENSG00000231622, ENSG00000232230, ENSG00000232480, ENSG00000232879, ENSG00000233200,
ENSG00000234323, ENSG00000234336, ENSG00000235819, ENSG00000236408, ENSG00000237499, ENSG00000239332, ENSG00000240052, ENSG00000241057, ENSG00000244036, ENSG00000248139, ENSG00000249514, ENSG00000249669, ENSG00000250771, ENSG00000250900, ENSG00000252045, ENSG00000253429, ENSG00000254294, ENSG00000254483, ENSG00000254929, ENSG00000255568, ENSG00000257359, ENSG00000258017, ENSG00000258311, ENSG00000258325, ENSG00000258482,
ENSG00000261332, ENSG00000265883, ENSG00000266009, ENSG00000267001, ENSG00000267278, ENSG00000267321, ENSG00000267676, ENSG00000268614, ENSG00000268889, ENSG00000269172, ENSG00000270090, ENSG00000271269, ENSG00000271900, ENSG00000273988, ENSG00000274256, ENSG00000274717, ENSG00000278883, ENSG00000279095, ENSG00000279220, ENSG00000279428, ENSG00000280202, ENSG00000280298, ENSG00000280444, ENSG00000282097, EPCIP-AS1,
ERGIC1, ESPN, EVA1C, EXOSC2, EYA2, FABP5P3, FAM222A, FAM86EP, FAM86MP, FCHO1, FCHO2, FES, FLACC1, FLII, FMN2, FRMD7, FTSJ1, FUT6, GALNTL5, GBA1, GDI2, GGT1, GGTLC1, GGTLC4P, GIT2,
GLG1, GRM4, GTF2I, GTPBP3, GXYLT2, H1-10, H4C5, H4C8, HAPLN2, HEBP2, HID1, HIF3A, HNF1A-AS1, HNRNPMP2, IGSF21, IL12RB1, IL16, IL17RD, IL2RB, IL4R, ILDR1, ISOC2, ITFG2, ITFG2-AS1, ITGA5,
ITGA7, ITGB3BP, ITGB5, KANK3, KAT8, KCNK1, KCNN1, KCTD21-AS1, KLHDC9, KMT2B, KRT18P45, KSR1, L1TD1, LAMP1, LDLRAD2, LINC00917, LINC01132, LINC01235, LINC01485, LINC01574, LINC01641, LINC02833, LINC02868, LINGO1, LIPA,
LOC100288637, LOC100422497, LOC105374235, LOC124900275, LOC124901355, LOC124903956, LONP1, LPIN1, LRRCC1, LTBP4, LUZP1, MAP4K5, MAP7D1, MARK4, MB, MCOLN1, ME3, MED16, MED21, Metazoa_SRP, METTL3, MFNG, MFSD12, MFSD2B, MIIP,
MIR3162, MIR3529, MIR3611, MIR381, MIR3922, MIR4425, MIR4734, MIR487B, MIR6729, MIR9-1, MIR9-1HG, MIX23, MLST8, MRPL38, MRPL39, MRPL4, MRPS18A, MRPS21P7, MTF2, MTFMT, MTND1P14, MTO1, MYH11, MYO19, MYOM3,
MYRF-AS1, NAGPA-AS1, NANOGNB, NAPSA, NCKAP1L, NCOR2, NDUFS7, NEURL4, NFIC, NGEF, NIBAN2, NLE1, NMUR2, NOL6, NRTN, NT5DC3, NTSR1, NUCB1-AS1, OR1X5P, ORC5, OSBPL5, P4HTM, PAXBP1, PDCD7, PDE4A,
PDE6G, PHTF1, PIANP, PIK3R5, PIP5KL1, PLA2G15, PLA2G4C, PLEKHG2, PMM1, PNCK, PNKP, PNPLA6, POFUT1, POLR2D, POLR3K, POMT2, PORCN, PPFIA4, PPP1R9B, PPP2R2A, PRR14L, PSMD8, PSME1, PSMG3-AS1, PTPN2,
PTPN3, PTPN5, PXMP4, QSER1, RAB1A, RAD23A, RAI1, RARA, RASGEF1B, RB1CC1, RBBP5, RBPJ, REPIN1, RFC1, RFC3, RHOH, RIN3, RN7SL33P, RN7SL454P, RN7SL546P, RN7SL836P, RN7SL93P, RNA5SP474, RND1, RNF167,
RNF227, RNU1-101P, RNU4-62P, RNU6-1003P, RNU6-1340P, RNU6-166P, RNU6-339P, RNU6-386P, RNU6-466P, RNU6-612P, RNU6-847P, RNU6-85P, RORA, RPL32P27, RPL36, RPL38, RPS19BP1, RPS20P17, RPS21P7, RPS26, RPS2P3, RRN3P1, RTN2, RYR3, S1PR5,
SAXO5, SBSN, SCN1B, SCN3B, SCN4B, SDAD1P3, SDC4, SEMA4B, SERINC2, SF3A3, SF3B2, SFSWAP, SH2B3, SH2D3C, SHANK1, SLA, SLC15A3, SLC1A2-AS2, SLC22A11, SLC25A21, SLC36A3, SLC39A3, SLC4A5, SLC6A1, SLFN12,
SLX4, SMG7, SMG7-AS1, SNCB, SNRNP25, SNRPA, SPATA20, SPATS2L, SPMIP10, SREBF1, SRMS, SSX7, STAT6, STOML3, STX4, STX6, SUSD3, SUSD6, SYCE2, SYNDIG1L, SYNPO, TBC1D3P7, TBX6, TCAP, TCEAL8P1,
TECR, TESC, TFEB, TGFB1, TGFB2, TLE5, TLE6, TLR9, TMC5-AS1, TMC6, TMCO6, TMEM147-AS1, TMEM98, TNFRSF10B, TNFRSF12A, TNRC18, TONSL, TOR1A, TRAPPC3, TRIM15, TRIM37, TRIM55, TRMO, TTC1, TTC5,
TTLL13, TUBA1B, TWF2, TYK2, UBAC2-AS1, UBE2H, UBE2V1, UBXN4, UNC13D, USP30, UTP4, VAV1, VGLL3, VPS37B, VPS39, VWCE, WAPL-DT, WDR55, WDR81, WNT8A, Y_RNA, Z82244.2, Z83851.2, Z98941.1, ZCCHC4,
ZDHHC18, ZNF271P, ZNF302, ZNF548, ZNF675, ZNF790, ZNRF4, ZSCAN30

Factor: ZNF623 (zinc finger protein 623)
